Organism: Mus musculus
Source: miEAA, miRBase Seed family mature

microRNAs (1):
mmu-miR-511-5p

microRNA set: UGCCUUU
